Organism: Homo sapiens
Source: Harmonizome dataset Pathway Commons Protein-Protein Interactions
Set type: interacting protein
Association: protein-protein associations from low-throughput or high-throughput protein-protein interaction data
Measurement: association by data aggregation

Genes (4):
GHRL, MKLN1, MYC, PTGER1

Set: PTGER3
prostaglandin E receptor 3 (subtype EP3). The protein encoded by this gene is a member of the G-protein coupled receptor family. This protein is one of four receptors identified for prostaglandin E2 (PGE2). This receptor may have many biological functions, which involve digestion, nervous system, kidney reabsorption, and uterine contraction activities. Studies of the mouse counterpart suggest that this receptor may also mediate adrenocorticotropic hormone response as well as fever generation in response to exogenous and endogenous stimuli. Multiple transcript variants encoding different isoforms have been found for this gene. [provided by RefSeq, Aug 2009] (NCBI Entrez Gene Database, 5733)
Link: http://www.ncbi.nlm.nih.gov/gene/5733
